STK33 (serine/threonine kinase 33)
Homo sapiens, KEA3, PhosD.All library

Content: substrates predicted by PhosD

Predicted substrates (43):
ABI1, ABL1, ABL2, ARHGAP32, ASAP1, ASAP2, BCAR1, BMX, CASS4, CBL, CBLB, CBLC, CRK, CRKL, DOCK1, DOCK3, EFS, FYN, GRB2, INPPL1, NCK1, NCKIPSD, NEDD9, PIK3R1, PIK3R2,
PIK3R3, PTPN11, RIN3, SH3KBP1, SHANK2, SHANK3, SHB, SHC1, SOCS1, SRC, STAT5A, STAT5B, TNK2, TP53BP2, UBASH3A, UBASH3B, VAV1, ZAP70
